negative regulation of angiogenesis
Xenopus tropicalis, Gene Ontology annotations

Any process that stops, prevents, or reduces the frequency, rate or extent of angiogenesis.

Identifier: GO:0016525
Synonyms: down regulation of angiogenesis; down-regulation of angiogenesis; downregulation of angiogenesis
Parent terms: is a regulation of angiogenesis; is a negative regulation of blood vessel morphogenesis
Regulates: negatively regulates angiogenesis
Child terms with annotated genes: negative regulation of vascular wound healing (1)
Aspect: biological process
Evidence codes: IBA biological aspect of ancestor; IEA electronic annotation

Genes annotated directly (2):
- ism1 (isthmin 1): involved in, IBA
- tnmd (tenomodulin): involved in, IBA

Genes annotated directly: acts upstream of or within, IEA | involved in, IBA (5):
- thbs1 (thrombospondin 1)
- thbs2 (thrombospondin 2)
- serpinf1 (serpin peptidase inhibitor, clade F (alpha-2 antiplasmin, pigment epithelium derived factor), member 1)
- krit1 (KRIT1, ankyrin repeat containing)
- cnmd (chondromodulin)

Genes annotated directly: acts upstream of or within, IEA (4):
adgrb1, adgrb2, adgrb3, sars1

Further genes annotated to more specific terms (1):
- serpine1 (serpin peptidase inhibitor, clade E (nexin, plasminogen activator inhibitor type 1), member 1)
